# Schöpf-Schulz-Passarge syndrome

Organism: Homo sapiens
Source: Orphanet rare diseases and associated genes

Schöpf-Schulz-Passarge syndrome (SSPS) is a rare autosomal recessive ectodermal dysplasia characterized by multiple eyelid apocrine hidrocystomas, palmoplantar keratoderma, hypotrichosis, hypodontia and nail dystrophy.

Associated genes (1):
- WNT10A (Wnt family member 10A): disease-causing germline mutation(s), PMID:19559398

Identifier: ORPHA:50944
Parent terms: is a Ectodermal dysplasia syndrome; is a Malformation syndrome with odontal and/or periodontal component; is a Autosomal recessive disease with diffuse palmoplantar keratoderma as a major feature; is a Polymalformative genetic syndrome with increased risk of developing cancer; is a Genetic malformation syndrome with odontal and/or periodontal component
